# mianserin

Organism: Homo sapiens
Source: DrugCentral

Targets (34):
- ADRA1A (adrenoceptor alpha 1A): pIC50 6.39; gpcr
- ADRA1B (adrenoceptor alpha 1B): antagonist; pKi 7.4; gpcr
- ADRA1D (adrenoceptor alpha 1D): antagonist; pKi 7.5; gpcr
- ADRA2A (adrenoceptor alpha 2A): pKi 8.319; gpcr
- ADRA2B (adrenoceptor alpha 2B): pKi 7.569; gpcr
- ADRA2C (adrenoceptor alpha 2C): pKi 8.42; gpcr
- CHRM1 (cholinergic receptor muscarinic 1): pKi 6.465; gpcr
- CHRM2 (cholinergic receptor muscarinic 2): pKi 6.417; gpcr
- CHRM3 (cholinergic receptor muscarinic 3): pKi 6.526; gpcr
- CHRM4 (cholinergic receptor muscarinic 4): pKi 6.541; gpcr
- CHRM5 (cholinergic receptor muscarinic 5): pKi 6.638; gpcr
- DRD1 (dopamine receptor D1): pKi 6; gpcr
- DRD2 (dopamine receptor D2): pKi 5.66; gpcr
- DRD3 (dopamine receptor D3): pKi 5.55; gpcr
- DRD4 (dopamine receptor D4): pIC50 5.48; gpcr
- HRH1 (histamine receptor H1): pKi 9.245; gpcr
- HRH2 (histamine receptor H2): pKi 6.003; gpcr
- HRH4 (histamine receptor H4): pEC50 6.125; gpcr
- HTR1A (5-hydroxytryptamine receptor 1A): pKi 6.13; gpcr
- HTR1B (5-hydroxytryptamine receptor 1B): pKi 7.53; gpcr
- HTR1D (5-hydroxytryptamine receptor 1D): pKi 6.99; gpcr
- HTR1F (5-hydroxytryptamine receptor 1F): pKi 8.06; gpcr
- HTR2A (5-hydroxytryptamine receptor 2A): antagonist; mechanism of action; pKi 8.17; gpcr
- HTR2B (5-hydroxytryptamine receptor 2B): antagonist; mechanism of action; pKi 8.12; gpcr
- HTR2C (5-hydroxytryptamine receptor 2C): antagonist; mechanism of action; pKi 8.52; gpcr
- HTR3A (5-hydroxytryptamine receptor 3A): pKi 6.21; ion channel
- HTR6 (5-hydroxytryptamine receptor 6): pKi 7.175; gpcr
- HTR7 (5-hydroxytryptamine receptor 7): pKi 7.06; gpcr
- SCN1A (sodium voltage-gated channel alpha subunit 1): pIC50 5.26; ion channel
- SCN2A (sodium voltage-gated channel alpha subunit 2): pIC50 5.26; ion channel
- SCN3A (sodium voltage-gated channel alpha subunit 3): pIC50 5.26; ion channel
- SLC6A2 (solute carrier family 6 member 2): pKd 7.149; transporter
- SLC6A3 (solute carrier family 6 member 3): pKi 5.027; transporter
- SLC6A4 (solute carrier family 6 member 4): pKi 5.398; transporter
